POFUT2
Homo sapiens, miEAA, miRTarBase mature

microRNAs (84):
hsa-miR-6860, hsa-miR-5090, hsa-miR-455-3p, hsa-miR-590-3p, hsa-miR-6516-5p, hsa-miR-454-3p, hsa-miR-3160-3p, hsa-miR-6787-5p, hsa-miR-548e-5p, hsa-miR-558, hsa-miR-6770-5p, hsa-miR-759, hsa-miR-4433a-3p, hsa-miR-510-5p, hsa-miR-744-5p, hsa-miR-1285-3p, hsa-miR-5189-5p, hsa-miR-3664-3p, hsa-miR-485-5p, hsa-miR-7703, hsa-miR-4797-5p, hsa-miR-3672, hsa-miR-6512-3p, hsa-miR-4252, hsa-miR-26b-5p,
hsa-miR-3157-5p, hsa-miR-6864-3p, hsa-miR-521, hsa-miR-873-3p, hsa-miR-3187-5p, hsa-miR-6499-3p, hsa-miR-3929, hsa-miR-4487, hsa-miR-1250-3p, hsa-miR-4722-5p, hsa-miR-665, hsa-miR-6086, hsa-miR-1178-5p, hsa-miR-4802-5p, hsa-miR-4667-3p, hsa-miR-6851-5p, hsa-miR-7160-5p, hsa-miR-4768-3p, hsa-miR-1253, hsa-miR-4695-5p, hsa-miR-377-5p, hsa-miR-6827-3p, hsa-miR-6808-5p, hsa-miR-940, hsa-miR-6893-5p,
hsa-miR-5586-3p, hsa-miR-663a, hsa-miR-4293, hsa-miR-580-3p, hsa-miR-3689d, hsa-miR-6840-3p, hsa-miR-4290, hsa-miR-939-3p, hsa-miR-196a-3p, hsa-miR-8082, hsa-miR-4793-3p, hsa-miR-100-3p, hsa-miR-486-3p, hsa-miR-5003-5p, hsa-miR-153-5p, hsa-miR-3141, hsa-miR-6888-5p, hsa-miR-508-5p, hsa-miR-335-5p, hsa-miR-4649-3p, hsa-miR-1908-5p, hsa-miR-340-3p, hsa-miR-512-5p, hsa-miR-6720-5p, hsa-miR-1827,
hsa-miR-1184, hsa-miR-6775-5p, hsa-miR-766-3p, hsa-miR-4478, hsa-miR-4725-5p, hsa-miR-6761-3p, hsa-miR-6884-5p, hsa-miR-4534, hsa-miR-612
